GO term: establishment of mitochondrion localization, microtubule-mediated
Species: Candida parapsilosis CDC317
Database: Gene Ontology annotations
Description: The directed movement of the mitochondrion to a specific location, by a process involving microtubules.
Identifier: GO:0034643
Synonyms: establishment of mitochondrion localisation, microtubule-mediated; microtubule-mediated mitochondrion localization; mitochondrial localization, microtubule-mediated
Parent terms: is a microtubule-based movement; is a establishment of mitochondrion localization
Aspect: biological process
Evidence codes: IEA electronic annotation

Genes annotated directly (1):
- DNM1 (dynamin-related GTPase): acts upstream of or within, IEA
